Organism: Mus musculus
Source: Mouse Genome Informatics, Mammalian Phenotype annotations of single-gene genotypes

Genes whose perturbation gives this phenotype (5):
- Fzd1 (frizzled class receptor 1): Fzd1<tm1.1Boer>/Fzd1<tm1.1Boer> PMID:22954793
- Hoxa (homeobox A cluster): Hoxa<tm1.1Ssp>/Hoxa<tm1.1Ssp> PMID:23760953
- Cables1 (CDK5 and Abl enzyme substrate 1): Cables1<tm1Lrz>/Cables1<tm1Lrz> PMID:14729625
- Fshr (follicle stimulating hormone receptor): Fshr<tm1Saco>/Fshr<tm1Saco> PMID:11089565
- Fancl (Fanconi anemia, complementation group L): Fancl<gcd>/Fancl<gcd> PMID:8373945

Further genes annotated to more specific terms (16):
Npc1, Wnt7a, Bmpr1b, Timp1, Esr1, Cdh5, Pgr, Kpna1, Cenpb, Hoxa11, Arid5b, Cav1, Igf2r, Lhcgr, Lef1, Ash1l

Phenotype: abnormal endometrial gland morphology
any structural anomaly of the numerous simple or branched tubular glands lined by ciliated columnar epithelium and found in the mucus membrane of the uterus which secrete mucus, lipids, glycogen, and protein; endometrial glands and their secretions (termed histotroph) are critical regulators of peri-implantation embryo survival and implantation as well as establishment of uterine receptivity
Identifier: MP:0009094
Synonyms: abnormal glandulae uterinae; abnormal uterine glands
Parent terms: is a abnormal endometrium morphology; is a abnormal female reproductive gland morphology; is a abnormal mucous gland morphology
Child terms with annotated genes: abnormal endometrial gland number (12); enlarged endometrial glands (5); small endometrial glands (1); abnormal endometrial gland development (4)
